Organism: Homo sapiens
Source: DSigDB
Evidence: ChEMBL activity

Targets (1):
- KAT2A (lysine acetyltransferase 2A): Potency 19952.6 nM

Compound: Chlorpyrifos-methyl
